Fanconi anemia complementation group W
Homo sapiens, Rat Genome Database disease ontology annotations

A Fanconi anemia that has material basis in compound heterozygous mutation in the RFWD3 gene on chromosome 16q23.

Identifier: DOID:0060978
Synonyms: FANCW; RFWD3-RELATED CONDITION
Parent terms: is a autosomal recessive disease; is a Fanconi anemia
Evidence codes: IAGP association of genotype and phenotype

Genes annotated directly (1):
- RFWD3 (ring finger and WD repeat domain 3): IAGP from ClinVar; IAGP from OMIM; IAGP from ClinVar PMID:17576681; 3 more
